CMTI
Homo sapiens, Probes & Drugs

Targets (5):
- FFP: biochemical pActivity 4.35
- AKR1B7: biochemical pActivity 4.39
- FBXO3 (F-box protein 3): biochemical pActivity 5.05
- AKR1B10 (aldo-keto reductase family 1 member B10): biochemical pActivity 4.67
- AKR1B1 (aldo-keto reductase family 1 member B): biochemical pActivity 7.12
